Organism: Sus scrofa
Source: Gene Ontology annotations
Aspect: biological process
Evidence codes: IEA electronic annotation

Genes annotated directly (1):
- ACER1: involved in, IEA

Further genes annotated to more specific terms (1):
- INSRR (insulin receptor related receptor)

GO term: response to alkaline pH
Any process that results in a change in state or activity of a cell or an organism (in terms of movement, secretion, enzyme production, gene expression, etc.) as a result of a pH stimulus with pH > 7. pH is a measure of the acidity or basicity of an aqueous solution.
Identifier: GO:0010446
Synonyms: response to basic pH
Parent terms: is a response to pH
Child terms with annotated genes: cellular response to alkaline pH (1)
